trna wobble base modification
Homo sapiens, Harmonizome dataset GO Biological Process Annotations

The process in which the nucleotide at position 34 in the anticodon of a tRNA is post-transcriptionally modified. (Gene Ontology, GO_0002097)

Link: http://amigo.geneontology.org/amigo/term/GO:0002097
Set type: biological process
Association: gene-biological process associations from curated gene annotations
Measurement: association by literature curation

Genes (8):
- ADAT2 (adenosine deaminase tRNA specific 2)
- ALKBH8 (alkB homolog 8, tRNA methyltransferase)
- CTU1 (cytosolic thiouridylase subunit 1)
- CTU2 (cytosolic thiouridylase subunit 2)
- ELP3 (elongator acetyltransferase complex subunit 3)
- MOCS3 (molybdenum cofactor synthesis 3)
- MTO1 (mitochondrial tRNA translation optimization 1)
- URM1 (ubiquitin related modifier 1)
